Organism: Homo sapiens
Source: GeneSigDB
Tissue: Leukemia
Study organism: Human
Platform: Custom cDNA Array
Source paper: PMID 15843827, TableS61

Genes (90):
- CEBPA (CCAAT enhancer binding protein alpha)
- CRYM (crystallin mu)
- ALOX5AP (arachidonate 5-lipoxygenase activating protein)
- PURB (purine rich element binding protein B)
- ZMYND8 (zinc finger MYND-type containing 8)
- NAAA (N-acylethanolamine acid amidase)
- ATAD1 (ATPase family AAA domain containing 1)
- UBAC1 (UBA domain containing 1)
- IGFBP7 (insulin like growth factor binding protein 7)
- HADH (hydroxyacyl-CoA dehydrogenase)
- LAPTM4B (lysosomal protein transmembrane 4 beta)
- PSMA6 (proteasome 20S subunit alpha 6)
- PIM1 (Pim-1 proto-oncogene, serine/threonine kinase)
- SLC22A16 (solute carrier family 22 member 16)
- SNX13 (sorting nexin 13)
- CTNND1 (catenin delta 1)
- GYPB (glycophorin B (MNS blood group))
- SLC2A1 (solute carrier family 2 member 1)
- CNRIP1 (cannabinoid receptor interacting protein 1)
- SLC35D2 (solute carrier family 35 member D2)
- TBL1XR1 (TBL1X/Y related 1)
- CTSL (cathepsin L)
- GFI1B (growth factor independent 1B transcriptional repressor)
- IL17RA (interleukin 17 receptor A)
- LY86 (lymphocyte antigen 86)
- MYB (MYB proto-oncogene, transcription factor)
- ABCC4 (ATP binding cassette subfamily C member 4 (PEL blood group))
- ZNF652 (zinc finger protein 652)
- TTC7A (tetratricopeptide repeat domain 7A)
- SGMS1 (sphingomyelin synthase 1)
- MTURN (maturin, neural progenitor differentiation regulator homolog)
- THRB (thyroid hormone receptor beta)
- AKAP14 (A-kinase anchoring protein 14)
- SERTAD1 (SERTA domain containing 1)
- MYL4 (myosin light chain 4)
- H2BC12 (H2B clustered histone 12)
- AP2B1 (adaptor related protein complex 2 subunit beta 1)
- APOC1 (apolipoprotein C1)
- GSTO1 (glutathione S-transferase omega 1)
- TMSB4X (thymosin beta 4 X-linked)
- TMX4 (thioredoxin related transmembrane protein 4)
- PSMC4 (proteasome 26S subunit, ATPase 4)
- CTSG (cathepsin G)
- SGCB (sarcoglycan beta)
- PYGL (glycogen phosphorylase L)
- SMS (spermine synthase)
- ESYT1 (extended synaptotagmin 1)
- ARIH2 (ariadne RBR E3 ubiquitin protein ligase 2)
- MGAT2 (alpha-1,6-mannosyl-glycoprotein 2-beta-N-acetylglucosaminyltransferase)
- PICALM (phosphatidylinositol binding clathrin assembly protein)
- MEX3C (mex-3 RNA binding family member C)
- MR1 (major histocompatibility complex, class I-related)
- CES1 (carboxylesterase 1)
- TBPL1 (TATA-box binding protein like 1)
- NQO2 (N-ribosyldihydronicotinamide:quinone dehydrogenase 2)
- AMFR (autocrine motility factor receptor)
- HBG1 (hemoglobin subunit gamma 1)
- CDCA7 (cell division cycle associated 7)
- SH3KBP1 (SH3 domain containing kinase binding protein 1)
- MITF (melanocyte inducing transcription factor)
- C1orf198 (chromosome 1 open reading frame 198)
- PSMB9 (proteasome 20S subunit beta 9)
- NREP (neuronal regeneration related protein)
- NUP210 (nucleoporin 210)
- BRCC3 (BRCA1/BRCA2-containing complex subunit 3)
- CRADD (CARD and death domain containing adaptor protein)
- PDCD6 (programmed cell death 6)
- MAGI1 (membrane associated guanylate kinase, WW and PDZ domain containing 1)
- CD59 (CD59 molecule (CD59 blood group))
- EGR1 (early growth response 1)
- TARBP1 (tRNA guanosine 2 -O-methyltransferase TARBP1)
- RHOC (ras homolog family member C)
- CFHR1 (complement factor H related 1)
- PLOD2 (procollagen-lysine,2-oxoglutarate 5-dioxygenase 2)
- TRIM59 (tripartite motif containing 59)
- UBE2K (ubiquitin conjugating enzyme E2 K)
- EVI2A (ecotropic viral integration site 2A)
- MRPL48 (mitochondrial ribosomal protein L48)
- TXN2 (thioredoxin 2)
- DDX55 (DEAD-box helicase 55)
- MBNL2 (muscleblind like splicing regulator 2)
- SEMA4A (semaphorin 4A)
- PTPRA (protein tyrosine phosphatase receptor type A)
- SERPINH1 (serpin family H member 1)
- NUCB2 (nucleobindin 2)
- KLK10 (kallikrein related peptidase 10)
- KAZN (kazrin, periplakin interacting protein)
- H2AC17 (H2A clustered histone 17)
- CEMIP2 (cell migration inducing hyaluronidase 2)
- RILP (Rab interacting lysosomal protein)

Table S6 Table showing the top 100 ranked genes identified by discriminatory analysis comparing AML with CML BC (P 0.001) *Value from discriminatory analysis  a high value indicates a high correlation with the corresponding class 2.
# The minus (-) sign indicates relative upregulation in AMLs  a plus (+) sign indicates upregulation in CML BC.

Signature: Leukemia_Andersson05_100genes_AMLVsCML
